# cellular necrosis

Organism: Homo sapiens
Source: Rat Genome Database Mammalian Phenotype annotations
Evidence codes: ISO sequence orthology

pathologic death of cells, usually from irreversible damage

Genes annotated directly (1):
- KPNA2 (karyopherin subunit alpha 2): ISO PMID:11988093

Identifier: MP:0000316
Synonyms: necrotic cell; necrotic cells
Parent terms: is a abnormal cell death
